# peripheral nervous system

Organism: Homo sapiens
Source: Harmonizome dataset TISSUES Experimental Tissue Protein Expression Evidence Scores
Set type: tissue
Association: protein-tissue associations by integrating evidence from experimental studies
Measurement: association by data aggregation

The peripheral nervous system (PNS) connects the central nervous system (CNS) to sensory organs (such as the eye and ear), other organs of the body, muscles, blood vessels and glands. (BRENDA Tissue and Enzyme Source Ontology, BTO_0001028)

Genes (10):
- RPL37A (ribosomal protein L37a)
- TMSB4XP8 (TMSB4X pseudogene 8)
- VIM (vimentin)
- RPS18 (ribosomal protein S18)
- RPL41 (ribosomal protein L41)
- UBC (ubiquitin C)
- APOD (apolipoprotein D)
- S100A10 (S100 calcium binding protein A10)
- TMSB4X (thymosin beta 4 X-linked)
- TPT1 (tumor protein, translationally-controlled 1)
